Relations of Saccharomyces cerevisiae EBS1 in curated interaction databases, through Pathway Commons

EBS1 interacts with CCR4 (BioGRID) [PMID 29158339]; DCP1 (IntAct/BioGRID) [PMID 10688190, 16467471]; NAB2 (BioGRID) [PMID 19840948]; NOP58 (BioGRID) [PMID 21558325].